MYOG (myogenin)
Homo sapiens, ChEA3 tissue library, lung

Content: genes co-expressed with the factor in samples of this tissue

Co-expressed genes (300):
GPR85, RP11-43P5.1, FGF8, DCUN1D3, RP11-113I24.1, WNT3, RP11-93O17.2, RPGRIP1, BCDIN3D, AC073055.2, SYT14, LRRC37A, KIAA1210, ERCC4, PDGFA, HMGN1P14, CHST5, TIAL1, EFR3B, PAK3, TNFRSF13C, RNASEH2B, FGF18, CACNG2, AL513523.1,
AL513523.2, GRM3, RP5-994D16.11, CNKSR2, PAX5, SULT1A1, FAM110B, RP11-354K4.1, GPATCH2, RP11-473P24.2, AHDC1, KCNJ3, FBXL17, TOX4, SCUBE1, ZNF100, ACVR2A, KLLN, SDC3, NLGN3, FMR1, NMD3, TIMM50, ZNF652, MTHFD2P1,
PTGIR, LLNLF-187D8.1, FAM234B, CYCSP35, ZNF333, FADS3, TRIM41, ZNF578, RP11-334E6.2, MARVELD2, ACVR2B, SLC30A7, PGBD4, ARID3A, ADH6, PCNX2, MIA2, PRLHR, CTD-2369P2.10, ZNF268, NEUROD1, TRIM45, ANKS1B, TRIM72, USF1,
UBTFL9, HAUS5, DAW1, PPM1N, TRPM4, GPR35, ENPP1, DR1, ADNP, CELF4, RALYL, PRCP, CCNC, CNR2, RAD54L2, OR5H1, U2AF1L4, SENP2, DPP6, NTNG1, PCDHB1, SLC60A2P1, ZNF546, OSBPL6, GRIN2A,
CPEB1, ZSWIM1, TTC39C, KLHL30, RSRC1, MARVELD3, USP49, SLC2A4, CTSLP2, BAG4, ASAP1, MON1B, C10orf67, BAP1, RP11-451G4.2, SUZ12P1, PDE11A, ATP7A, GPLD1, PPARA, ZNF570, C1DP3, ZNF70, RAD51C, KLF2P4,
OR4A4P, MYO9A, SLC4A1, CT47A12, NR6A1, PDYN, KANK1, AC073072.6, DPF3, RBMXL3, RESP18, KXD1, EMX2, CICP11, COA6, BTBD9, SERAC1, ELAVL3, REXO1L5P, ABC7-42418200C9.1, RP11-54P19.1, AC068042.1, ZNF280B, NKX3-1, PARD6B,
ATP5F1A, KBTBD7, MIR1915HG, RP11-613E4.5, PCDH9, ABC9-43961700F1.1, AC091493.1, OR4E1, VDAC1P8, THRB, MTHFD2P6, LRIT1, PPIL6, CDKAL1, SHOX, KRTAP6-3, ATP1B2, PIGX, CADPS, AC000367.1, RP11-503N18.5, TWIST1, OR10J5, ZNHIT1, SLC17A8,
OSBPL9P4, AGGF1P7, DNASE1, RPSAP34, AC083899.1, SPATA31D5P, MDGA2, CAMK2B, PDE4DIPP1, RAD52, SRCIN1, FAM184B, CICP20, AC000362.1, ANKRD13D, NOX4, NHLRC2, RP11-614F17.1, HSP90AB7P, ASNSP3, PPP1R26P4, GABBR2, ROR1, MIOXP1, MTND1P31,
REXO1L3P, RP4-569D19.5, AMMECR1, RP11-321E2.2, CST9, SNX18P4, PTCD2P2, OR5K3, AMER3, FLYWCH1P1, MIMS1, GCNT4, RPS3AP46, TGM7, MTND1P5, FAM47B, OR5B19P, RBM22P2, VAMP2, CD47, CTC-360J11.7, SLC26A4, VN1R36P, SLC35G3, OR10D3,
ZNF299P, RP11-314A15.3, SPATA4, SLC25A48, MIGA1, NTF6G, PLEKHA3, LTB4R, SHROOM1, B4GALT1, HAGH, SPATA17, ICA1L, RNF150, RP11-288D15.1, ZNF527, CT55, OR10J9P, RP11-707M1.9, ZNF778, MROH4P, MOGAT3, DENND4A, MEMO1, RP13-146A14.1,
RHD, ZDHHC2, SRGAP2B, WIPF3, RP11-535N6.2, RP11-382F24.1, PATE1, RP11-101E19.8, DAAM1, OR1G1, KRT125P, MAPKAPK5P1, PCDHGA10, ZNF66, NATP, OR8K4P, TRIM59, RP11-59D5__B.3, FP325317.1, KAT8, OR6C5P, RP11-59E19.3, DRD5P2, BPNT1, LRRC4C,
H2BC26, SEC63P2, PGAM1P13, ICE2P2, P2RY10BP, MESTP2, DCLK3, ARHGAP44, CTC-344H19.6, LPIN3, COMMD4, AC138517.6, AP000641.1, DEFB132, METTL9, PER2, OR6B3, RAB30, CLDN17, OR51S1, RP11-111A24.2, OR5BR1P, RP11-402P6.2, ACTL9, FNDC7
